# regulation of natural killer cell apoptotic process

Organism: Canis lupus familiaris
Source: Gene Ontology annotations
Aspect: biological process
Evidence codes: IEA electronic annotation

Any process that modulates the occurrence or rate of natural killer cell death by apoptotic process.

Genes annotated directly (1):
- BIRC7 (baculoviral IAP repeat containing 7): involved in, IEA

Identifier: GO:0070247
Synonyms: regulation of NK cell apoptosis
Parent terms: is a regulation of lymphocyte apoptotic process
Regulates: regulates natural killer cell apoptotic process
